# cell-cell junction organization (GO:0045216)

Organism: Caenorhabditis elegans
Source: WormEnrichr library GO Biological Process GeneRIF
Set type: genes linked to the term through PubMed papers that mention both

Genes (23):
dyb-1 madd-4 ctn-1 syg-1 syd-2 fhod-1 exc-6 dlg-1 myrf-2 zyx-1 sad-1 rpm-1 clec-38 syd-1 erm-1 strd-1 cdc-42 msp-51 slo-1 myrf-1 agr-1 unc-2 ani-2
